Organism: Homo sapiens
Source: Harmonizome
Statements describing functions of genes distilled from biomedical publications

GHRHR, ITGA2B, ITGB3 (genu)
CLCNKB, KCNJ1, SLC12A1, SLC12A3 (gitelman)
CYP2C9, SLCO1B1 (nateglinide)
IRAK4, MIR132, MIR212 (mir132212)
CHRNA7, ENAM, ESR1, TOP2A (bursts)
NEDD4, THOC1 (thoc1; THO complex 1. HPR1 is part of the TREX (transcription/export) complex, which includes TEX1 (MIM 606929), THO2 (MIM 300395), ALY (MIM 604171), and UAP56 (MIM 142560).[supplied by OMIM, Nov 2010] (NCBI Entrez Gene Database, 9984))
PLG, SERPINE1 (streptokinase)
HOXA9, TERC (p00005)
MAN2C1, PTEN (man2c1; mannosidase, alpha, class 2C, member 1.  (NCBI Entrez Gene Database, 4123))
AIFM1, BAG6, FAS, CILK1, MAK (scythe)
CYP4F22, CYP4V2 (corneoretinal)
AR, CYP19A1, ESR1, ESR2, LEPR, LHCGR (gynecomastia)
FBXO10, NEWENTRY (mcs5a)
HMGA2, PLD1, PLD2, TFF3 (d12)
MDM2, MDM4, USP7 (paxxs)
IL7, IL7R (scd127)
IAPP, PLA2G2A (phe23)
G6PC1, PCK1, TLR4 (monophosphoryl)
ABCC2, ABCC4, SLC22A8 (probenecid)
ARG2, DDIT3, NIBAN1, STT3A, STT3B, TFF3 (stt3a; STT3A, subunit of the oligosaccharyltransferase complex (catalytic).  (NCBI Entrez Gene Database, 3703))
CFTR, NOX4, VEGFA (roflumilast)
KIT, NF1, PMS2, SPRED1 (macules)
ALOX5AP, CYP3A5 (sg13s114)
APOE, CACNA1A, IL6 (confusion; Lack of clarity and coherence of thought, perception, understanding, or action. (Human Phenotype Ontology, HP_0001289))
IP6K1, TEC, TFG (t39)
DDIT3, EWSR1, FBLN1 (t1222)
CASP9, MMP2, MMP9 (gallic)
ADRB1, DRD1, HRH3, TNNI3 (devices)
CNP, LDHA, TKT, TKTL1 (transketolase)
MPO, PRDX3, SNTN (singlet)

Collection: GeneRIF Biological Term Annotations
